Organism: Homo sapiens
Source: Enrichr library ARCHS4 TFs Coexp
Set type: genes whose expression correlates most with the named gene across public RNA-seq samples
Resource: http://amp.pharm.mssm.edu/archs4

Genes (299):
ABCA2, ABHD17A, ABL1, ABR, AC255361.1, ACAP3, ACIN1, ADAM11, ADD1, ADGRA2, ADGRL1, AGAP3, AGPAT3, AKT1, ANAPC2, ANKRD52, AP2A2, AP3D1, APP, ARFGAP1, ARHGAP35, ARHGDIA, ARHGEF11, ARHGEF17, ARHGEF2,
ARHGEF25, ASPNAT, ATN1, ATP13A2, ATXN2L, ATXN7L3, BAG6, BCAR1, BCL9L, BTBD2, CABIN1, CALM3, CAMKK2, CAMTA2, CAPN15, CARM1, CBLN3, CCAR2, CD81, CDC42BPB, CENPB, CEP170B, CHD3, CHERP, CLCN7,
CLIP2, CLPTM1, CLSTN1, CLSTN3, CNOT12, CNOT3, CNTNAP1, CPSF7, CRTC1, CSNK1D, CSNK1G2, CTDSP2, CTIF, DAB2IP, DCAF15, DCTN1, DDX17, DGKZ, DLG4, DLST, DNAJB2, DNAJC5, DNM2, DVL1, DYNC1H1,
DYNLL2, EEF2, ERF, FAM168A, FAM168B, FBRS, FBRSL1, FBXL19, FGFRL1, FLNA, FSCN1, FUS, FZR1, GABBR1, GABRD, GAK, GANAB, GAS7, GATAD2A, GBF1, GDI1, GIGYF1, GIT1, GLYR1, GNA12,
GNAI2, GNB1, GNB2, GRIN2C, GRINA, GSK3A, GTF3C1, HCFC1, HCN2, HDAC5, HDAC7, HIRA, HMGN1P4, HNRNPL, HNRNPUL1, HNRNPUL2, HNRNPUL2-BSCL2, HTT, INF2, INPPL1, INTS1, IQSEC1, IQSEC2, IRF2BP1, KCNC3,
KCTD2, KDM5C, KHSRP, KIFC2, KLC2, KLF13, KLF16, KMT2B, KMT2D, LDB1, LENG8, LLGL1, LMF2, LRP1, LRP3, LTBP3, LZTS2, MAML1, MAP4, MAP7D1, MAPK8IP3, MAZ, MDGA1, MED15, MEF2D,
MEGF8, MGRN1, MINK1, MLLT1, MLLT6, MPRIP, MTA1, MTCL2, MTSS2, MXD4, MYH9, MYO9B, NACC1, NACC2, NCOR2, NDST1, NELFB, NEURL4, NFE2L1, NFIC, NFIX, NISCH, NLGN2, NRXN2, NUCB1,
NUMA1, NXPH3, PACS1, PACS2, PBX2, PCNX3, PI4KA, PIEZO1, PIP4K2B, PIP5K1C, PITPNM1, PKD1, PKD1P1, PKN1, PLCG1, PLEKHG5, PLEKHM2, PLXNB2, PNPLA6, POLR2A, POM121, PPFIA4, PPP1R12C, PPP1R9B, PPP3R1,
PPP6R1, PRKACA, PRKCSH, PRPF8, PRR12, PRRC2A, PRRC2B, PTBP1, PTPN23, RAB11FIP3, RAB35, RAB5B, RABL6, RAI1, RALGDS, RAPGEF1, RERE, REXO1, RIPOR1, RNF44, RP11-1212A22.1, RP11-958N24.1, RUSF1, SBF1, SCAF1,
SCRIB, SDF4, SEC16A, SELENON, SENP3, SEPTIN8, SEPTIN9, SETD1A, SETD1B, SF1, SF3A1, SH2B1, SH3BP5L, SH3GLB2, SIN3B, SNRNP70, SPOCK2, SPTAN1, SRCAP, SREBF2, SRF, SRRM2, STK11, STRN4, SUN2,
SUPT6H, SYMPK, SYNGAP1, SZRD1, TAOK2, TBC1D9B, TEF, TFE3, THRA, TIMP2, TLE5, TLN1, TMEM184B, TMEM259, TMEM94, TNK2, TNPO2, TNRC18, TNS2, TOM1L2, TPCN1, TRAF7, TRAPPC10, TRIM28, TRIM8,
TSC2, TSPAN9, TTYH3, TUBB4A, U2AF2, UBTF, ULK1, UPF1, USF2, USP19, WDTC1, WIZ, XAB2, YWHAG, ZBTB4, ZC3H7B, ZCCHC24, ZDHHC8, ZMIZ2, ZNF316, ZNF512B, ZNF777, ZNF865, ZSWIM8

Gene set: SKI human tf ARCHS4 coexpression
